Gene list: PPM1E
Species: Homo sapiens
Database: Harmonizome dataset DEPOD Substrates of Phosphatases
Description: protein phosphatase, Mg2+/Mn2+ dependent, 1E. This gene encodes a member of the PPM family of serine/threonine-protein phosphatases. The encoded protein is localized to the nucleus and dephosphorylates and inactivates multiple substrates including serine/threonine-protein kinase PAK 1, 5'-AMP-activated protein kinase (AMPK) and the multifunctional calcium/calmodulin-dependent protein kinases. Alternatively spliced transcript variants have been observed for this gene. [provided by RefSeq, May 2012] (NCBI Entrez Gene Database, 22843)
Link: http://www.koehn.embl.de/depod/showp.php?gene=PPM1E
Set type: phosphatase
Association: substrate-phosphatase associations from curation of literature and protein informatics databases
Measurement: association by data aggregation

Genes (2):
- CAMK4 (calcium/calmodulin dependent protein kinase IV)
- PAK1 (p21 (RAC1) activated kinase 1)
